GO term: negative regulation of astrocyte differentiation
Species: Sus scrofa
Database: Gene Ontology annotations
Description: Any process that stops, prevents, or reduces the frequency, rate or extent of astrocyte differentiation.
Identifier: GO:0048712
Synonyms: down regulation of astrocyte differentiation; down-regulation of astrocyte differentiation; downregulation of astrocyte differentiation
Parent terms: is a negative regulation of glial cell differentiation; is a regulation of astrocyte differentiation
Regulates: negatively regulates astrocyte differentiation
Child terms with annotated genes: negative regulation of astrocyte activation (2)
Aspect: biological process
Evidence codes: IEA electronic annotation

Genes annotated directly (2):
- HES5 (hes family bHLH transcription factor 5): involved in, IEA
- F2 (coagulation factor II, thrombin): involved in, IEA

Further genes annotated to more specific terms (2):
- NR1D1 (nuclear receptor subfamily 1 group D member 1)
- TREM2 (triggering receptor expressed on myeloid cells 2)
